Disease: pontocerebellar hypoplasia type 2D
Species: Homo sapiens
Database: Rat Genome Database disease ontology annotations
Description: A pontocerebellar hypoplasia that is characterized by progressive microcephaly, profound intellectual disability, spasticity and seizure, has material basis in autosomal recessive inheritance of mutation in the SEPSECS gene.
Identifier: DOID:0060270
Synonyms: CEREBELLOCEREBRAL ATROPHY, PROGRESSIVE; PCCA; PCH2D
Parent terms: is a autosomal recessive disease; is a pontocerebellar hypoplasia type 2
Evidence codes: IAGP association of genotype and phenotype

Genes annotated directly (1):
- SEPSECS (Sep (O-phosphoserine) tRNA:Sec (selenocysteine) tRNA synthase): IAGP from ClinVar; IAGP from OMIM; IAGP from ClinVar PMID:12920088; 11 more
